# duodenum cancer

Organism: Xenopus tropicalis
Source: Alliance of Genome Resources disease annotations
Evidence codes: IEA electronic annotation

A small intestine cancer that is located in the beginning section of the small intestine.

Associated genes (1):
- pole (polymerase (DNA directed), epsilon, catalytic subunit): implicated via orthology, IEA based on POL2 (Sce)

Further genes annotated to more specific terms (1):
men1

Identifier: DOID:10021
Synonyms: cancer of duodenum; duodenal cancer
Parent terms: is a small intestine cancer; is a Duodenal Neoplasms
Child terms with annotated genes: duodenal gastrinoma (1)
